Organism: Candidozyma auris
Source: Gene Ontology annotations
Aspect: cellular component
Evidence codes: IEA electronic annotation

Genes annotated directly (1):
- CJI97_001309: part of, IEA

GO term: fatty acid synthase complex
A multienzyme complex that catalyses the synthesis of fatty acids from acetyl CoA.
Identifier: GO:0005835
Synonyms: cytosolic FAS complex; cytosolic fatty acid synthase complex; cytosolic type I FAS complex; cytosolic type I fatty acid synthase complex; FAS complex; fatty acid synthetase complex
Parent terms: is a intracellular protein-containing complex; is a catalytic complex
